Compound: zemirciclib
Species: Homo sapiens
Database: Probes & Drugs

Targets (21):
- CCNH (cyclin H): cellular pActivity 5.86
- CDK2 (cyclin dependent kinase 2): biochemical pActivity 9.0
- MAPK8 (mitogen-activated protein kinase 8): biochemical pActivity 5.55
- CCNT1 (cyclin T1): biochemical pActivity 10.05
- CDK7 (cyclin dependent kinase 7): cellular pActivity 5.86
- CDK9 (cyclin dependent kinase 9): biochemical pActivity 10.05
- CSNK1G2 (casein kinase 1 gamma 2): biochemical pActivity 5.18
- CSNK1G1 (casein kinase 1 gamma 1): biochemical pActivity 5.26
- CDK1 (cyclin dependent kinase 1): biochemical pActivity 8.7; cellular pActivity 6.43
- CDK6 (cyclin dependent kinase 6): biochemical pActivity 6.44
- CCNK (cyclin K): biochemical pActivity 5.09
- GSK3A (glycogen synthase kinase 3 alpha): biochemical pActivity 6.73
- CDK5 (cyclin dependent kinase 5): biochemical pActivity 5.9
- MNAT1 (MNAT1 component of CDK activating kinase): cellular pActivity 5.86
- CDK12 (cyclin dependent kinase 12): biochemical pActivity 5.09
- CDK4 (cyclin dependent kinase 4): biochemical pActivity 6.3
- CCNB1 (cyclin B1): cellular pActivity 6.93
- GSK3B (glycogen synthase kinase 3 beta): biochemical pActivity 6.61
- CCNE1 (cyclin E1): cellular pActivity 7.28
- DYRK2 (dual specificity tyrosine phosphorylation regulated kinase 2): biochemical pActivity 5.06
- CDK3 (cyclin dependent kinase 3): biochemical pActivity 7.64
